# Aba ABp division axis defective early emb WBPhenotype:0001134

Organism: Caenorhabditis elegans
Source: WormEnrichr library Phenotypes WormBase 2018
Set type: genes associated with a phenotype

Genes (17):
cyb-1, cyb-2.1, cyb-2.2, cyp-31A2, dli-1, gpr-1, gpr-2, hmp-2, ima-2, let-99, lrg-1, mei-1, mex-6, pri-1, rfc-3, smc-4, syf-1
